regulation of neuron projection development (GO:0010975)
Danio rerio, FishEnrichr library GO Biological Process GeneRIF Predicted zscore

Set type: genes predicted for the term from their co-expression with genes already linked to it

Genes (100):
- pax9 (paired box 9)
- net1 (neuroepithelial cell transforming 1)
- mylpfa (myosin light chain, phosphorylatable, fast skeletal muscle a)
- cdh2 (cadherin 2, type 1, N-cadherin (neuronal))
- dla (deltaA)
- znf703 (zinc finger protein 703)
- ascl1b (achaete-scute family bHLH transcription factor 1b)
- tfap2a (transcription factor AP-2 alpha)
- cdon (cell adhesion associated, oncogene regulated)
- ihhb (Indian hedgehog signaling molecule b)
- bmp3 (bone morphogenetic protein 3)
- gli2b (GLI family zinc finger 2b)
- bmper (BMP binding endothelial regulator)
- egf (epidermal growth factor)
- serpinh1b (serpin peptidase inhibitor, clade H (heat shock protein 47), member 1b)
- sparc (secreted protein, acidic, cysteine-rich (osteonectin))
- nkx3-2 (NK3 homeobox 2)
- sdc2 (syndecan 2)
- sp7 (Sp7 transcription factor)
- dlx5a (distal-less homeobox 5a)
- cav3 (caveolin 3)
- col11a2 (collagen, type XI, alpha 2)
- pcdh18b (protocadherin 18b)
- robo1 (roundabout, axon guidance receptor, homolog 1 (Drosophila))
- col4a6 (collagen, type IV, alpha 6)
- ajuba (ajuba LIM protein)
- gli2a (GLI family zinc finger 2a)
- rasl11b (RAS-like, family 11, member B)
- nkx6-2 (NK6 homeobox 2)
- glrx3 (glutaredoxin 3)
- ngs (notochord granular surface)
- meis3 (myeloid ecotropic viral integration site 3)
- plod1a (procollagen-lysine, 2-oxoglutarate 5-dioxygenase 1a)
- nr2f2 (nuclear receptor subfamily 2, group F, member 2)
- cct2 (chaperonin containing TCP1, subunit 2 (beta))
- dld (deltaD)
- entpd5a (ectonucleoside triphosphate diphosphohydrolase 5a)
- six3b (SIX homeobox 3b)
- shox (shox homeobox)
- sox21a (SRY-box transcription factor 21a)
- col1a1b (collagen, type I, alpha 1b)
- ifitm5 (interferon induced transmembrane protein 5)
- igfbp3 (insulin like growth factor binding protein 3)
- epha4a (eph receptor A4a)
- nkx2.7 (NK2 transcription factor related 7)
- boc (BOC cell adhesion associated, oncogene regulated)
- nkx6-1 (NK6 homeobox 1)
- nog1 (noggin 1)
- sox9a (SRY-box transcription factor 9a)
- dbx1b (developing brain homeobox 1b)
- slit3 (slit homolog 3 (Drosophila))
- shha (sonic hedgehog signaling molecule a)
- selenon (selenoprotein N)
- evx2 (even-skipped homeobox 2)
- mab21l1 (mab-21-like 1)
- prp
- meox1 (mesenchyme homeobox 1)
- sp9 (sp9 transcription factor)
- col4a5 (collagen type IV alpha 5 chain)
- crabp2a (cellular retinoic acid binding protein 2, a)
- fzd7a (frizzled class receptor 7a)
- ccndx (cyclin Dx)
- dcaf7 (ddb1 and cul4 associated factor 7)
- wnt5b (wingless-type MMTV integration site family, member 5b)
- col18a1a (collagen type XVIII alpha 1 chain a)
- fus (FUS DNA/RNA binding protein)
- nr2f1a (nuclear receptor subfamily 2, group F, member 1a)
- hoxc9a (homeobox C9a)
- tnnt3a (troponin T type 3a (skeletal, fast))
- smo (smoothened, frizzled class receptor)
- atp2a1 (ATPase sarcoplasmic/endoplasmic reticulum Ca2+ transporting 1)
- yap1 (Yes1 associated transcriptional regulator)
- fgfr2 (fibroblast growth factor receptor 2)
- fezf2 (FEZ family zinc finger 2)
- meis1b (Meis homeobox 1 b)
- fras1 (Fraser extracellular matrix complex subunit 1)
- dlx3b (distal-less homeobox 3b)
- pitx3 (paired-like homeodomain 3)
- gli1 (GLI family zinc finger 1)
- cyp26c1 (cytochrome P450 family 26 subfamily C member 1)
- myf5 (myogenic factor 5)
- fzd2 (frizzled class receptor 2)
- otpb (orthopedia homeobox b)
- foxc1b (forkhead box C1b)
- abcc6a (ATP binding cassette subfamily C member 6a)
- cdkn1ca (cyclin dependent kinase inhibitor 1Ca)
- neurog1 (neurogenin 1)
- col10a1a (collagen, type X, alpha 1a)
- alcama (activated leukocyte cell adhesion molecule a)
- gbx2 (gastrulation brain homeobox 2)
- sox4a (SRY-box transcription factor 4a)
- ewsr1a (EWS RNA binding protein 1a)
- hoxd4a (homeobox D4a)
- shhb (sonic hedgehog signaling molecule b)
- otx2b (orthodenticle homeobox 2b)
- col1a1a (collagen, type I, alpha 1a)
- col2a1a (collagen, type II, alpha 1a)
- chrnd (cholinergic receptor nicotinic delta subunit)
- egfl6 (EGF like domain multiple 6)
- col2a1b (collagen, type II, alpha 1b)
